Organism: Homo sapiens
Source: Probes & Drugs

Targets (4):
- F13A1 (coagulation factor XIII A chain): covalent; biochemical pActivity 6.3
- TGM1 (transglutaminase 1): biochemical pActivity 5.35
- TGM2 (transglutaminase 2): biochemical pActivity 7.26
- TGM3 (transglutaminase 3): covalent

Compound: PD139620
